GO term: thrombin-activated receptor signaling pathway
Species: Bos taurus
Database: Gene Ontology annotations
Description: A G protein-coupled receptor signaling pathway initiated by thrombin binding to its receptor on the surface of a target cell, and ending with the regulation of a downstream cellular process.
Identifier: GO:0070493
Synonyms: thrombin receptor signaling pathway; thrombin receptor signalling pathway
Parent terms: is a G protein-coupled receptor signaling pathway
Aspect: biological process
Evidence codes: IEA electronic annotation; ISS sequence or structural similarity

Genes annotated directly (2):
- HPGD (15-hydroxyprostaglandin dehydrogenase): involved in, ISS
- F2R (coagulation factor II thrombin receptor): involved in, IEA; ISS

Genes annotated directly: involved in, IEA (7):
DGKQ F2RL1 PLEK F2RL3 IQGAP2 VPS54 F2RL2
